Imatinib
Homo sapiens, DSigDB

Evidence: kinase inhibitor profiling, FDA panel

Targets (14):
- ABL2 (ABL proto-oncogene 2, non-receptor tyrosine kinase): Kd 10.0 nM
- DDR2 (discoidin domain receptor tyrosine kinase 2): Kd 15.0 nM
- PDGFRB (platelet derived growth factor receptor beta): Kd 14.0 nM
- HIPK4 (homeodomain interacting protein kinase 4): Kd 960.0 nM
- LCK (LCK proto-oncogene, Src family tyrosine kinase): Kd 40.0 nM; 7.0% of control activity at 10.00uM
- CSF1R (colony stimulating factor 1 receptor): Kd 11.0 nM
- KIT (KIT proto-oncogene, receptor tyrosine kinase): Kd 91.0 nM; Kd 13.0 nM; Kd 15.0 nM; Kd 560.0 nM
- BLK (BLK proto-oncogene, Src family tyrosine kinase): Kd 520.0 nM
- GAK (cyclin G associated kinase): Kd 1000.0 nM
- PDGFRA (platelet derived growth factor receptor alpha): Kd 31.0 nM; 5.9% of control activity at 0.5uM
- ABL1 (ABL proto-oncogene 1, non-receptor tyrosine kinase): Kd 21.0 nM; Kd 44.0 nM; Kd 580.0 nM; Kd 2.5 nM
- LYN (LYN proto-oncogene, Src family tyrosine kinase): Kd 890.0 nM
- DDR1 (discoidin domain receptor tyrosine kinase 1): Kd 0.7 nM
- PIP4K2C (phosphatidylinositol-5-phosphate 4-kinase type 2 gamma): Kd 380.0 nM
